Relations of Homo sapiens C5orf46 in MSigDB transcription factor motif sets, through Pathway Commons

C5orf46 has its expression controlled by ATF3; CREB1; FOXC1; GATA1.